# DOTHIEPIN

Organism: Homo sapiens
Source: DGIdb

Targets (8):
- CHRM1 (cholinergic receptor muscarinic 1): inhibitor; GuideToPharmacology
- CHRM2 (cholinergic receptor muscarinic 2): inhibitor; GuideToPharmacology
- CHRM3 (cholinergic receptor muscarinic 3): inhibitor; GuideToPharmacology
- CHRM4 (cholinergic receptor muscarinic 4): inhibitor; GuideToPharmacology
- CHRM5 (cholinergic receptor muscarinic 5): inhibitor; GuideToPharmacology
- HRH1 (histamine receptor H1): inhibitor; GuideToPharmacology
- SLC6A2 (solute carrier family 6 member 2): inhibitor; ChEMBL, GuideToPharmacology
- SLC6A4 (solute carrier family 6 member 4): inhibitor; ChEMBL, GuideToPharmacology
